MDM2
Homo sapiens, Harmonizome dataset Pathway Commons Protein-Protein Interactions

MDM2 proto-oncogene, E3 ubiquitin protein ligase. This gene encodes a nuclear-localized E3 ubiquitin ligase. The encoded protein can promote tumor formation by targeting tumor suppressor proteins, such as p53, for proteasomal degradation. This gene is itself transcriptionally-regulated by p53. Overexpression or amplification of this locus is detected in a variety of different cancers. There is a pseudogene for this gene on chromosome 2. Alternative splicing results in a multitude of transcript variants, many of which may be expressed only in tumor cells. [provided by RefSeq, Jun 2013] (NCBI Entrez Gene Database, 4193)

Link: http://www.ncbi.nlm.nih.gov/gene/4193
Set type: interacting protein
Association: protein-protein associations from low-throughput or high-throughput protein-protein interaction data
Measurement: association by data aggregation

Genes (890):
OGA, SLC3A2, RYBP, TOPBP1, H2BC21, COPS5, SRP19, PIM2, HDAC1, ALYREF, AIFM1, UBE2G1, OXCT1, MDM4, TRIM4, BANP, NDUFA12, PGAM1, RPS10, CSNK1A1, G3BP2, MRE11, CREBBP, KRT9, TDRD12,
RBBP4, ATP5PD, CLSTN1, HSPA8, PRDM16, PPP2R1A, ANKRD17, IDH3A, PGAM2, UBE2E1, LAMP2, MTDH, COX7C, VAPB, FKBP4, IGF2BP3, RANBP1, PRDX1, ANXA2, RUNX3, UBE2L6, HNRNPA1, GTF2E1, NCAM2, MRPS33,
G3BP1, NIPSNAP1, UBE2T, SKP1, SEC63, PIM3, UBE2C, PSMA2, RNF126, ECHS1, EHMT2, DDX5, TPBG, IARS1, RASSF3, OGDH, TFAM, ZNF326, RPS6, UBE2D2, S100A2, UBE2B, RPL30, S100A16, ALDOA,
RPA2, CDKN2AIP, MTA1, AR, MYL6, ADRB2, TAGLN2, DDX39B, XIAP, SLC12A2, ERBB4, CCT7, BRCA1, TIMM8A, NPM1, CUL1, PLEC, LATS2, PSME3, HNRNPA2B1, S100A8, CSNK1D, OLA1, TIMM13, EGR1,
USF2, DIABLO, NUP153, MCM4, APEX1, TPM1, ARID2, ACTN1, RPS14, TRIM23, MDC1, EIF4G1, PGRMC1, LRPPRC, GATA3, PDIA3, XRCC6, AGPS, XRCC5, CSNK1E, YEATS2, POLE2, RABGAP1, MYDGF, NOC2L,
NFIA, EPCAM, MYH9, MARS1, EP300, ACAT1, TCP1, ATP5F1B, CS, IRF1, ALDH4A1, UBB, DHX9, AKT1, IGF1R, STOML2, LMO7, S100B, MTHFD1, SND1, POLH, RFC2, ESR1, CCT6A, HNRNPK,
ELOC, RPS6KB1, ARRB1, HSPB1, RBM38, UBE2S, INO80E, CKAP4, OGDHL, SHMT2, RFWD3, CTCF, CBX3, RPL17, COX5B, PYHIN1, CTNNB1, BRD7, HDAC2, ZNF133, CABIN1, CLTC, DHCR24, RNF40, RB1,
PPP6R3, RPL24, PDHB, RRM2B, SREK1, UBP1, RPS2, MIF, HDLBP, CDK2, ATF3, SETDB1, CASP2, HNRNPH1, EEF1A1, SDHA, ANG, ENO1, CAPRIN1, NGEF, ANXA11, DLD, SIN3B, RAD17, ZBTB7B,
P4HB, NR0B2, HADH, RANGAP1, UQCRH, GRB2, BAG2, HEXIM1, PPM1G, CCT8, SRSF6, ESR2, PABPN1, PHB2, CCT2, DYRK2, MAP4K4, RPS5, TPM3, PSMA8, SMARCB1, FUBP1, ZHX2, HYOU1, NDUFA5,
TRIM9, TRAF5, TPI1, VRK1, ERCC8, RARS1, AKAP1, FOXO4, RRBP1, SUMO2, DLG4, SSB, RPS20, SLC25A24, SLC25A4, UBE2Z, LATS1, PSMA5, CAMK2D, DAAM2, MAPK3, KRT8, LUC7L2, KRT1, HMGB2,
BAIAP2L1, DHRS2, PYCR3, UBE4B, ACADM, H1-10, DDX3X, PCNA, SLIRP, GSN, RBM39, JUP, HNRNPR, UBE2D1, CTNNA1, PSMD4, SUV39H1, GOLGA5, RECQL, RBBP8, ESYT1, DLAT, HNRNPD, GOT2, S100A1,
PPIA, CELF1, EEF2, CLU, VDAC2, MEA1, ACO2, PKM, FUS, YWHAQ, YY1AP1, ZBTB7A, ZNF335, ERCC6, HIPK2, MIDEAS, IPO4, HNRNPF, GNL3, KRT17, ZNF668, AK2, PHF7, XPC, S100A4,
ARID1A, CCNA2, ANXA6, PTBP1, DAXX, ZNF462, S100A6, ATM, RNF8, RPS27L, STIP1, DNAJB1, RPS17, FOXO1, YWHAG, MANF, NDUFS1, FOXO3, RAD9A, RPL5, NUP62, RPL27A, PARP2, GTF2I, HNRNPC,
SMARCA4, UBE2E2, TMED9, RPS3, RPS12, RPN1, STX1A, GAPDHS, AURKA, EIF2AK1, PHGDH, TERF2, FEZ1, DTL, NR2F1, GRK2, HSP90AB1, HNRNPL, EHMT1, GNAS, MKRN3, TBCA, SESN2, RASSF5, NR2F2,
MCM3, ARHGAP45, PTPRD, RASGRF1, PAK1IP1, RPL11, DDX21, PYCR1, PRRC2C, SORBS2, WWOX, RPS25, CHRAC1, CTBP1, CHRM3, PC, NEK9, ATRIP, H1-5, TXNDC5, PAF1, USP10, HUS1, EIF5A2, RBM14,
IFI16, JMY, RPS26, MTCL3, SUCLG2, CTSD, MCM2, CDK5RAP3, UQCRC1, PSMC3, AKT3, PJA1, UBC, HMOX2, CUL7, TSNAX, DAPK3, PRKCSH, SHPK, CTBP2, TAB1, NUMB, FREM2, CCT3, AKT2,
JUND, JAK1, TOMM70, RPS28, CANX, GANAB, CDK9, MRPL50, SMARCE1, PSMC5, RAD1, RAB8A, USP28, PTK2, PRDX5, PFDN6, SRP14, RPL10A, RBX1, EIF3C, HSPE1, FARSA, EPPK1, NACA, RBM3,
CBX5, PPIF, TERF2IP, SRSF11, TUBB4A, PSMD2, CDK4, SIVA1, TCAP, MYD88, NEDD4, SNRPD3, RPS15, NONO, SRPRB, FBXW7, UHRF2, NPM3, KPNB1, PA2G4, CAMK2A, PPM1D, KRT14, CCDC8, FASN,
ATP5ME, LMNA, HDGF, TPD52L2, HNRNPU, CHEK2, PRDX6, AHNAK, TTF2, GAPDH, TUBA3C, RBBP6, HNRNPM, TRAF1, NAP1L1, DNAJB4, HSPH1, KTN1, GABRA2, MRPL43, PCBP2, FECH, UBE3A, NFATC2, DHFR,
NAP1L4, VDAC1, TP63, MTHFD2, RPL6, PSMB6, RPL7A, KRT18, NR3C1, SMG7, MAPK1, TUBB3, UCHL1, STRA13, PAK6, SLC25A5, YWHAZ, ALDH16A1, WDR45, SMARCC2, IRF2, TERT, RHOB, SNAI2, ATP5F1A,
DSTN, SUMO1, RPL37, TUBB2A, MAP2, PDLIM7, HSPA5, THYN1, RTCB, KHSRP, TRRAP, TRIM13, COX5A, NUDT16L1, UIMC1, NOTCH4, GNL3L, HADHA, PER2, SMURF1, S100A11, BAIAP2, PSMD1, RPL13, RPS23,
COX6B1, UQCRB, GSK3B, MTBP, RPL26, CCAR1, SRSF1, DDX39A, POLE, MBD2, IMMT, NUCB1, PDIA6, SFN, DECR1, BAX, UBE2L3, ERBB3, H4C6, G6PD, HRNR, GNL2, PIM1, SEC22B, COLGALT1,
PYCR2, CLOCK, BUB1B, TBP, SNU13, SDHC, PIAS1, TUBA1C, RCC1, LRRC59, RANBP2, TPR, CAMK2G, PSMA3, TP53BP1, PDCD5, FYRD1, SENP3, UBE2E3, NRAS, NFIC, ATP2A2, UBQLN4, TKT, H3-4,
CHCHD3, CDKN1A, SYNCRIP, RPS19, UBE2V2, PRPF6, ZNF766, PML, SF3B2, CCNE1, HSP90B1, RFC4, RHOA, BTAF1, TOMM20, USP42, MRPS23, TFCP2L1, SF3A3, HLA-DMB, NSD2, UBE2I, NUP210, KRT19, PGK1,
NR4A1, MDH2, ITCH, TUFM, VCP, ECH1, HNRNPA3, TRIM28, HIF1A, TACO1, HNRNPUL1, CSNK2A1, PRDX4, ARRB2, CUL4A, PABPC1, TMPO, MTA3, NDUFS8, RCHY1, UQCRC2, CCT4, ZNF318, RNF10, ILF3,
RAN, PBX1, GSTP1, RIDA, PPT1, UBE2G2, ANAPC2, CDKN2B, UBA52, ARHGDIA, PSMA6, PTPA, RYR2, SF3B1, PDE4D, SP1, TPT1, IDH2, ARHGEF6, RPLP2, TUBB, PPIB, PSPC1, HSPD1, TUBB1,
FBXW11, PARP1, MCCC2, KAT5, NEFM, TUBA4A, TAF1, CAPZB, TUBB4B, GPI, RPL19, TPM4, RPS24, RAB11A, WT1, RAF1, NHERF1, NME1, APP, LAP3, DDX17, RAP1A, RPS27, EIF4A1, PDIA4,
ALDH18A1, HSPA9, PHB1, CCT5, CKMT1A, PLOD3, ETFB, KRT5, CSDE1, RUVBL2, RPL23, KARS1, NOP53, UBTF, EID1, PSMC1, GPD2, ARIH2, USP2, UBE2NL, SFPQ, TRIM33, RPS7, ZZZ3, UBE2A,
UBE2K, JUN, HSPA4, FBXW8, RPL18, ZNHIT6, GORAB, YY1, ATP1A1, GCAT, APMAP, HPF1, RPA1, TP73, SP3, RPL8, ACTB, DCD, UBE2U, CFL1, GTF2E2, MAT2A, PKNOX1, TP53, SNAI1,
SF3B3, DSP, NAV3, POT1, SMC3, EEF1D, RCN2, ARR3, PFN1, ETFA, NEDD8, UBE2N, HSPA1B, ERP29, U2AF1L4, RBL2, PPP2R5C, USP7, ACLY, BAG6, FUBP3, BHLHE40, NUDT9, MS4A1, TMEM87A,
FH, RABL6, NBN, CIRBP, SOX4, DAPK1, HSP90AA1, GNB2, HIPK1, COPS4, NLK, PTRH2, CTNND1, TTF1, CLTB, EPS15, CWC25, GNA13, HNF4A, PPP2CA, SET, HK1, TSG101, TSPAN10, UBA1,
RAD50, CLPP, PMPCB, TFRC, OTUB1, DDB1, H1-2, CCNG1, HPDL, CALR, PSMC6, TFCP2, PSMD11, KIF5A, COP1, ZBTB1, MAPKAPK2, ATF4, SFXN1, DPY30, SERPINH1, RFFL, WIZ, MED1, NME2,
NUCLEOLIN, EEF1G, SLC25A6, TFAP4, RFC5, E2F1, TOP1, UBD, CDKN2A, RPL21, CDH1, RNF34, PRDX3, HNRNPH2, SMG5, RNF2, PIAS2, FLNB, TRAP1, MRPL12, NUP214, PLK1, FHIT, ACTN4, KAT2B,
ABL1, RPL7, SRRM2, NUCKS1, FKBP3, HNRNPAB, RAB7A, CUL9, EZR, HSD17B10, PSMA7, SPTAN1, SART1, PRKDC, KRT78, NUP188, UBE2D3, HMGB1, DDX3Y, ACTG1, FAM171A1, LAMTOR1, SSBP1, NR2F6, CDK1,
TOR1AIP1, TSPYL4, RASSF1, HMGB3, FDFT1, SFXN3, RFC3, CAMK2B, ATP5PO, RAD23A, RPS27A, CUL4B, CASP3, EDC4, DNTTIP1, GADD45A, ATR, TALDO1, RELA, BTRC, PSMD10, RPSA, TRIM27, SAP130, MATR3,
SIRT6, FLNA, ABHD11, HSD17B4, UBE2D4, RASSF6, LMNB1, ZHX3, AATF, RBL1, CKAP5, ESRRA, GOLGA2, CBR1, NOTCH1
